# Splat_411, allen brain

Organism: Homo sapiens
Source: Human Reference Atlas ASCT+B tables
Organ: allen brain
References: Siletti, Kimberly et al. 2022. "Transcriptomic diversity of cell types across the adult human brain." bioRxiv. https://doi.org/10.1101/2022.10.12.511898; https://doi.org/10.1101/2022.10.12.511898

Gene markers (3):
PDE3A PPP1R17 RORB

Located in: hypothalamus
